cerebellar ataxia type 42
Rattus norvegicus, Rat Genome Database disease ontology annotations

An autosomal dominant cerebellar ataxia characterized by gait instability, dysarthria, nystagmus, and saccadic pursuits with variable age of onset and severity and slow progression that has material basis in heterozygous mutation of the CACNA1G gene on chromosome 17q21.

Identifier: DOID:0111742
Synonyms: CACNA1G-RELATED DISORDERS; SCA42; spinocerebellar ataxia 42; SPINOCEREBELLAR ATAXIA TYPE 42
Parent terms: is a autosomal dominant cerebellar ataxia
Evidence codes: ISO sequence orthology; ISS sequence or structural similarity

Genes annotated directly (1):
- Cacna1g (calcium voltage-gated channel subunit alpha1 G): ISO from OMIM; ISO from ClinVar PMID:25741868; ISS from MouseDO
